Organism: Danio rerio
Source: Gene Ontology annotations
Aspect: cellular component
Evidence codes: IBA biological aspect of ancestor; IEA electronic annotation; ISS sequence or structural similarity

Genes annotated directly (2):
- emc1 (ER membrane protein complex subunit 1): part of, IEA
- emc6 (ER membrane protein complex subunit 6): part of, IEA; ISS; IBA

Genes annotated directly: part of, ISS; IBA (6):
- emc10 (ER membrane protein complex subunit 10)
- emc2 (ER membrane protein complex subunit 2)
- emc3 (ER membrane protein complex subunit 3)
- emc4 (ER membrane protein complex subunit 4)
- emc7b (ER membrane protein complex subunit 7b)
- mmgt1 (membrane magnesium transporter 1)

GO term: EMC complex
A transmembrane protein complex located in the endoplasmic reticulum (ER) involved in the insertion of newly synthesized proteins in the membrane of the ER. In S. cerevisiae, it has six members: EMC1, EMC2, AIM27, EMC4, KRE27, and EMC6.
Identifier: GO:0072546
Parent terms: is a membrane protein complex; is a endoplasmic reticulum protein-containing complex; part of endoplasmic reticulum membrane
